Phenotype: viability: decreased (mechlorethamine)
Species: Saccharomyces cerevisiae S288C
Database: Saccharomyces Genome Database phenotype annotations
Parent terms: is a viability: decreased

Genes whose perturbation gives this phenotype (1):
- RNR4 (ribonucleotide-diphosphate reductase subunit RNR4): unspecified, homozygous diploid PMID:2693950
